Organism: Arabidopsis thaliana
Source: Plant Cistrome DAP-seq (O'Malley et al. 2016)
Assay: DAP-seq on native, methylated leaf genomic DNA
Peaks: 138
Target rule: peak summit from 1,000 bp upstream to 200 bp downstream of the gene start

Genes with a peak near their start (36):
STO AT2G01023 AT2G18196 AT3G28440 GLYI4 AT4G30760 AT3G50140 AT4G32370 REME1 AT3G43890 SIP1 ZAC RAB8C RTFL6 FAO3 AT1G63850 CYP96A9 AT1G21770 STY17 AT3G23460 UGT84B2 AT4G30750 RD28 TBL42 AT4G18670
AT4G39470 WRKY65 AT2G07290 AT2G07687 AT1G58055 AT1G58050 AT4G04745 CDPK9 AT3G14520 AT1G31710 ESP

Regulon: HAT22 binding targets
Family: Homeobox
Product: Homeobox-leucine zipper protein family
GEO sample: GSM1925371
